Disease: Delayed speech and language development
Species: Homo sapiens
Database: DisGeNET, all sources
UMLS: C0454644
Class: Finding

Score 0.3 or more (5):
MED13, POU3F3, METTL5, OXR1, MED12L

Score 0.1 to 0.3 (555):
AARS1, ACADM, ACADS, ACTL6A, ADAR, ADK, ADSL, AGA, AGTR2, BIN1, ANK3, ARF1, ASPA, RERE, ATP1A3, ALDH7A1, ATP5F1D, ATP6V1A, ATP6V1E1, ATRX, AUH, BBS1, BBS2, BMP4, BMPR1B,
BRCA1, BTK, MYRF, CACNA1A, CACNA1B, CAMK2A, CAMK2B, CBL, CDH1, CHD2, CHD3, CHKB, ERCC8, CLCN4, TPP1, CLTC, COL2A1, COL6A1, COL11A2, CP, CRAT, CREBBP, CSNK2A1, CTBP1, CTNNB1,
DAG1, DDX3X, DLG1, DLG3, DLX4, DMD, DNM1, DNAH5, DYNC1H1, DYNC1I2, DNMT3A, DPYD, DPYS, DYRK1A, EDNRB, EEF1A2, EIF2S3, EP300, CLN8, ERCC2, EZH2, ACSL4, BPTF, FKTN, FGF12,
FGFR1, FOXG1, FLII, FLNA, AFF2, FRA16E, MTOR, GABRB2, GABRG2, GALE, GAMT, DRC4, GATM, GDI1, GJB2, GLB1, GLS, GNB1, GRIK2, GRIK4, GRIN2A, GRIN2B, GRIN2D, GRM1, HSD17B10,
HCFC1, HNMT, HNRNPU, HOXA2, HOXB1, NDST1, IGF1R, SNHG14, IRF6, ITPR1, KCNA1, KCNA2, KCNA4, KCNB1, KCNJ10, KCNMA1, KCNQ2, KCNQ3, L1CAM, AFF3, LAMA2, LIG4, LRP5, SMAD6, MECP2,
MEF2C, MEIS2, MITF, ATXN3, KMT2A, MRE11, MSX1, MT-ATP6, MYO9A, NDN, NF1, NFE2L2, NFIX, NONO, NTRK2, OPHN1, PAK3, PBX1, PDE4D, PEX1, PGK1, PHKA2, PHKG2, PIGC, PIK3R1,
PLP1, PMM2, PPP1CB, PPP2CA, PPP3CA, PRKAR1A, PRKD1, PRNP, PRODH, PSMD12, PTEN, PTS, PURA, NECTIN1, PYCR1, ALDH18A1, DPF2, RFC1, RIT1, RORA, RORB, RPGR, RPL10, RPS6KA3, CLIP1,
RYR1, SARS1, SCN1A, SCN2A, SCN3A, SCN8A, SET, SGCB, ST3GAL3, SIM1, SLC1A2, SLC2A1, SLC6A8, SNRPN, SOX5, SPAG1, SPARC, SPR, SPTBN2, STAT1, CDKL5, STXBP1, SYP, SYT1, TAF1,
TBX1, TCF20, TH, THRB, TSPAN7, TPO, TRIO, TSHR, TTN, UBE3A, EZR, VLDLR, XRCC4, YY1, YWHAG, ZNF711, ZNF41, MKRN3, ZNF142, BRPF1, ALDH5A1, TUSC3, KAT6A, HMGA2, AP3B2,
LZTR1, USP9X, KDM5C, SMC1A, LAGE3, ARID1A, ACOX2, PLA2G6, LTBP4, CUL4B, OFD1, PRSS12, PPM1D, CDK10, PRKRA, CDK13, TP63, DNAH11, EED, GPAA1, CRADD, SYNGAP1, SYNJ1, MCM3AP, HERC2,
KYNU, BRSK2, SMC3, AIFM1, AIMP1, ADGRG1, TRIP12, TRIP11, TRIP4, EFTUD2, PLAA, COG1, ARHGAP29, MED23, ARHGEF6, TBX4, TECR, PUM1, RUBCN, FRMPD4, TMEM94, RUSC2, MED12, HUWE1, PQBP1,
MKRN3-AS1, LRPPRC, AASS, ATP6AP2, SF3B4, STAG1, SPEG, CCNO, WARS2, TUBB4A, COG5, ZBTB18, SEC23A, DEAF1, POMT1, GNB5, TBR1, AP4B1, STAG2, RAI1, KDM5B, ZMYND11, WDR4, CLP1, MAPRE2,
TLK2, MID2, IL1RAPL1, WDR45, MAN1B1, PUF60, CNKSR2, TRAK1, DHX30, SHANK2, MAST1, KDM1A, MYT1L, TNIK, EMC1, IQSEC2, SPART, POGZ, PHF8, PMPCA, PACS2, CAMTA1, SATB2, WASHC4, SZT2,
MED13L, ADNP, EXOSC2, KAT6B, ATP6V0A2, LEMD3, NUP62, DNAAF11, GSPT2, FRRS1L, NPAP1, FTSJ1, NIPBL, COG4, RTTN, SIN3A, SH2B1, PARS2, NECAP1, DNAH1, AUTS2, WIPI2, IFT172, FBXL3, TINF2,
SLC17A5, BSCL2, NBEA, CYFIP2, DNAI1, ACAD8, FOXP1, STK36, INTU, AHDC1, SRPX2, PGAP2, DCPS, SETD2, ANKRD11, HOOK2, GMPPB, SMARCAL1, SLC45A1, NSDHL, GMNN, KMT5B, RLIM, CRBN, CCDC174,
TBC1D7, NME8, RSRC1, WAC, ZMYND10, ACTL6B, OTUD6B, WWOX, TSPEAR-AS1, TSPEAR, NLGN3, PRMT7, TMCO1, MAGEL2, UGT1A1, TMEM106B, HYDIN, CC2D1A, QRICH1, PIGG, NSUN2, DNAAF5, RNF125, PHIP, CCDC40,
SOBP, ODAD2, MTPAP, MSTO1, DNAAF2, LINS1, SETD5, ATAD3A, ELP2, ASXL2, TRAPPC14, CWF19L1, DHTKD1, TENT5A, TRMT1, OSGEP, PACS1, VAC14, TENM3, TBC1D23, MBD5, ERMARD, MCTP2, VPS11, HDAC8,
KMT2E, ZC4H2, INPP5E, CFAP298, FMN2, KNL1, FERRY3, NUP107, ZMIZ1, THOC2, MCOLN1, PRR12, ARID1B, KIDINS220, NLGN4X, COG6, PCDH19, HACE1, KMT2C, BCORL1, FAM111A, MRPS14, STEEP1, XYLT1, IRF2BPL,
NSD1, NXN, DNAI2, ARV1, BCL11B, UPF3B, CCDC28B, MBOAT7, FA2H, TBL1XR1, FBXO31, EHMT1, ALG13, UBA5, ZC3H14, DHDDS, PGAP1, EDC3, NAA15, TTI2, FBXO11, SPG11, ARMC9, CEP63, LMAN2L,
MED25, ODAD4, DNAL1, C19orf12, TRAPPC9, RSPH3, TRAF7, PHF6, COA8, GFM2, SLC9A7, GPT2, PIGO, WDR73, PIGY, CFAP300, REPS1, SHANK3, DRC2, RSPH1, HS6ST2, GORAB, DRC1, ODAD1, TBCK,
FOXP2, TP53RK, LRRC56, ODAD3, NUS1, RAB39B, TWIST2, ANTXR2, SFXN4, MTFMT, DNAAF1, METTL23, WDR81, VPS37A, HGSNAT, DNAAF6, PTCHD1, PWAR1, B3GALNT2, CFAP418, VPS13B, DNAAF4, BBS12, ARX, ASXL1,
ARID2, ACSF3, TUBB, RSPH9, GAS2L2, EBF3, BRWD3, MFSD8, NALCN, ASPM, KANSL1, SLC13A5, LAMA1, WDR62, TPRN, SNORD115-1, CCDC39, MCIDAS, RSPH4A, ZNF81, HCN1, DNAAF3, DNAJB13, DNAAF19, USP27X,
PWRN1, SNORD116-1, NPHP3-ACAD11, KCNMA1-AS1, SCN1A-AS1
